Organism: Homo sapiens
Source: Harmonizome dataset Pathway Commons Protein-Protein Interactions
Set type: interacting protein
Association: protein-protein associations from low-throughput or high-throughput protein-protein interaction data
Measurement: association by data aggregation

Genes (30):
ATG16L1 BRK1 ATG5 NCKAP1 CYFIP1 MDH1 SRC IGHA1 TECPR1 SH3GLB1 FER ERBB3 WASF1 ABI2 CSNK2A2 ATG16L2 ATG3 IGKV1-5 DAB1 CSNK2A1 ERBB4 CTNND2 PTPN1 CSNK2B FYN
ERBB2 EDARADD CNN3 CTNND1 EGFR

Gene list: PCDH18
protocadherin 18. This gene belongs to the protocadherin gene family, a subfamily of the cadherin superfamily. This gene encodes a protein which contains 6 extracellular cadherin domains, a transmembrane domain and a cytoplasmic tail differing from those of the classical cadherins. Although its specific function is undetermined, the cadherin-related neuronal receptor is thought to play a role in the establishment and function of specific cell-cell connections in the brain. [provided by RefSeq, Jul 2008] (NCBI Entrez Gene Database, 54510)
Link: http://www.ncbi.nlm.nih.gov/gene/54510
